atrioventricular canal
Danio rerio, FishEnrichr library Phenotype GeneRIF Predicted zscore

Set type: genes predicted for the term from their co-expression with genes already linked to it

Genes (74):
- cav1 (caveolin 1)
- lfng (LFNG O-fucosylpeptide 3-beta-N-acetylglucosaminyltransferase)
- plod1a (procollagen-lysine, 2-oxoglutarate 5-dioxygenase 1a)
- tnnt2a (troponin T type 2a (cardiac))
- mdka (midkine a)
- kcnh6a (potassium voltage-gated channel subfamily H member 6a)
- smad1 (SMAD family member 1)
- zeb1b (zinc finger E-box binding homeobox 1b)
- cav3 (caveolin 3)
- cdh2 (cadherin 2, type 1, N-cadherin (neuronal))
- shox (shox homeobox)
- smyd1b (SET and MYND domain containing 1b)
- dusp6 (dual specificity phosphatase 6)
- jam3b (junctional adhesion molecule 3b)
- gata5 (GATA binding protein 5)
- cdon (cell adhesion associated, oncogene regulated)
- kank2 (KN motif and ankyrin repeat domains 2)
- dtnba (dystrobrevin, beta a)
- nr2f2 (nuclear receptor subfamily 2, group F, member 2)
- aqp8a.1 (aquaporin 8a, tandem duplicate 1)
- dla (deltaA)
- gas6 (growth arrest specific 6)
- meis1b (Meis homeobox 1 b)
- vdac2 (voltage-dependent anion channel 2)
- tbx20 (T-box transcription factor 20)
- fgfr2 (fibroblast growth factor receptor 2)
- fabp7a (fatty acid binding protein 7, brain, a)
- ntn1b (netrin 1b)
- pou3f2b (POU class 3 homeobox 2b)
- mylk3 (myosin light chain kinase 3)
- ebf3a (EBF transcription factor 3a)
- tgfb2 (transforming growth factor, beta 2)
- cmlc1 (cardiac myosin light chain-1)
- msrb3 (methionine sulfoxide reductase B3)
- bhlhe22 (basic helix-loop-helix family, member e22)
- myh10 (myosin, heavy chain 10, non-muscle)
- myo18ab (myosin XVIIIA b)
- nkx2-5 (NK2 homeobox 5)
- egfl7 (EGF like domain multiple 7)
- ppp2r3a (protein phosphatase 2, regulatory subunit B'', alpha)
- styxl2 (serine/threonine/tyrosine interacting like 2)
- lrrc39 (leucine rich repeat containing 39)
- slit3 (slit homolog 3 (Drosophila))
- tmem88a (transmembrane protein 88 a)
- evx2 (even-skipped homeobox 2)
- mustn1b (musculoskeletal, embryonic nuclear protein 1b)
- rbm24a (RNA binding motif protein 24a)
- avpr1aa (arginine vasopressin receptor 1Aa)
- rock2a (rho-associated, coiled-coil containing protein kinase 2a)
- pgk1 (phosphoglycerate kinase 1)
- hspb11 (heat shock protein, alpha-crystallin-related, b11)
- actc2 (actin, alpha, cardiac muscle 2)
- rnf207b (ring finger protein 207b)
- flncb (filamin C, gamma b (actin binding protein 280))
- popdc2 (popeye domain cAMP effector 2)
- bmp10 (bone morphogenetic protein 10)
- unc45b (unc-45 myosin chaperone B)
- otpb (orthopedia homeobox b)
- alcama (activated leukocyte cell adhesion molecule a)
- cdh5 (cadherin 5)
- mcamb (melanoma cell adhesion molecule b)
- notch1b (notch receptor 1b)
- hspb7 (heat shock protein family B (small) member 7)
- ascl1b (achaete-scute family bHLH transcription factor 1b)
- gsk3ba (glycogen synthase kinase 3 beta, genome duplicate a)
- s1pr1 (sphingosine-1-phosphate receptor 1)
- pax6a (paired box 6a)
- tgfb3 (transforming growth factor, beta 3)
- foxo4 (forkhead box O4)
- mef2ca (myocyte enhancer factor 2ca)
- tbx5a (T-box transcription factor 5a)
- nppb (natriuretic peptide B)
- gpib (glucose-6-phosphate isomerase b)
- trim63a (tripartite motif containing 63a)
